# lignan metabolic process

Organism: Arabidopsis thaliana
Source: Gene Ontology annotations
Aspect: biological process
Evidence codes: IDA direct assay

The chemical reactions and pathways involving lignans, any member of a class of plant metabolites related to lignins. Lignans are usually found as phenylpropanoid dimers in which the phenylpropanoid units are linked tail to tail and thus having a 2,3 dibenzylbutane skeleton, but higher oligomers can also exist.

Genes annotated directly (1):
- AT3G45070 (P-loop containing nucleoside triphosphate hydrolases superfamily protein): acts upstream of or within, IDA PMID:37349988

Further genes annotated to more specific terms (12):
- AT1G75280 (NmrA-like negative transcriptional regulator family protein)
- AT1G75290 (NAD(P)-binding Rossmann-fold superfamily protein)
- AT1G75300 (NmrA-like negative transcriptional regulator family protein)
- AT4G11180 (Disease resistance-responsive (dirigent-like protein) family protein)
- AT4G11190 (Disease resistance-responsive (dirigent-like protein) family protein)
- AT4G11210 (Disease resistance-responsive (dirigent-like protein) family protein)
- AT4G34540 (NmrA-like negative transcriptional regulator family protein)
- AT4G39230 (NmrA-like negative transcriptional regulator family protein)
- DIR5 (Disease resistance-responsive (dirigent-like protein) family protein)
- DIR6 (Disease resistance-responsive (dirigent-like protein) family protein)
- PRR1 (pinoresinol reductase 1)
- PRR2 (pinoresinol reductase 2)

Identifier: GO:0009806
Synonyms: lignan metabolism
Parent terms: is a phenylpropanoid metabolic process
Child terms with annotated genes: lignan biosynthetic process (12); (-)-pinoresinol metabolic process (5)
